Signature: Colon_Allen08_382genes
Species: Homo sapiens
Database: GeneSigDB
Description: Supplementary Table 3: List showing those genes that are basally deregulated in the HCT116 SN38-resistant cells. Genes have been normalised and filtered as stated in the materials and methods. All data are displayed as log2
Tissue: Colon
Study organism: Human
Platform: affy_U133Plus2
Source paper: PMID 18927307, tableS31

Genes (245):
ABCC1, ABI2, AC004951.6, AC068587.3, AC091271.2, AC103559.1, AC106864.2, AC139495.1, ACTN4, ACTR6, ADGRF5, AFF4, AHI1, ALB, ANKRD28, AP4S1, ARF1, ARHGEF10, ARID2, ARSB, ATP11A, ATP1B3, ATP2A1, B2M, B3GALNT2,
BCR, CACHD1, CAMK2G, CAPZA2, CAV2, CCDC152, CCNC, CCNG2, CDC14B, CDH4, CDK6, CDON, CEP192, CEP290, CEP295, CEP44, CFDP1, CHD1L, COX14, CREBBP, CRX, CTB-89H12.4, CTBP2, CTLA4, CTNND1,
CUL4A, CXCL12, CYP20A1, CYP2E1, DAP3, DCAF13, DCTN2, DDHD1, DEDD, DENND1B, DIABLO, DLC1, DLG1, DST, DUSP16, DUSP6, EIF4G2, ENO1, EPHB2, EVI2A, EXOC4, FAM219A, FARSB, FTO, FTX,
FUS, GALNT6, GART, GCLM, GGT1, GK, GLMN, GLRX3, GOLGA4, GPATCH2L, GPHN, GPLD1, GPR75, HOXA9, HYMAI, IFITM1, IGHG1, IMMP2L, IPO8, KAT6A, KHDRBS1, KREMEN1, KRIT1, LINC00470, LRPPRC,
LYPLA1, MAGI1, MALAT1, MAP2, MAP4K4, MBNL1, MBNL2, MBP, MCCC2, MDN1, MID1, MIR17HG, MON2, MTFR1L, MTHFD1L, MTMR1, MYH10, NACA4P, NAV1, NCOA2, NCOR1, NEAT1, NOSTRIN, NR3C1, NRDC,
NSD3, NSF, NT5C3A, NUP153, NUP42, NUP58, OTUD4, PAG1, PAM, PAN3, PAPPA, PAX5, PAX7, PCM1, PEX3, PGAP1, PGF, PITPNB, PKP4, PLAT, POGZ, PPP3CA, PRKCA, PRPF38B, PSMA3,
PTK2, PTPA, PTPN2, PTPRG, PTPRR, RAB11FIP3, RAB18, RAD23B, RAD51B, RAP1A, RAP1B, RARA, RBM5, REEP3, REPS1, RFX3, RIOK2, RP11-113K21.5, RP11-119D9.1, RP11-159G9.5, RP11-258A12.3, RP11-271C24.3, RP11-322M19.1, RP11-368J21.2, RP11-416A17.6,
RP11-613D13.2, RP4-717I23.3, RPL22, RPS3A, RPS6KA3, RPS6KB1, RTN4, SCAF4, SCD, SCD5, SETD5, SLC26A7, SLC30A1, SLC6A16, SMAD3, SMC1A, SMURF1, SMYD2, SNORD65, SNRPA1, SP1, SPATS2, SPOPL, SPSB1, SRC,
STAM2, STK35, STK4, STT3B, SUMO1, TAF15, TCF7L2, TENT2, TFCP2, TGFBI, THEM4, TIMM17B, TMC5, TMEM123, TMEM131L, TMLHE, TPMT, TRIB1, TRIM11, TRIM33, TRIM4, TRIM65, TRIM7, TRIO, TTLL3,
U6, UBE2E3, UBE2J2, UBE3C, UBE4A, USP3, USP31, VPS16, VTI1A, WASHC4, XRCC5, YAF2, YME1L1, Y_RNA, ZBTB24, ZBTB35, ZDHHC21, ZFYVE16, ZMYND11, ZNF207
